Organism: Homo sapiens
Source: Harmonizome dataset PFOCR Pathway Figure Associations 2024
Set type: pathway
Association: protein-pathway associations extracted from figures in published literature
Measurement: association by literature curation

Genes (10):
- CAV1 (caveolin 1)
- CREBBP (CREB binding lysine acetyltransferase)
- FOS (Fos proto-oncogene, AP-1 transcription factor subunit)
- IRF9 (interferon regulatory factor 9)
- JUN (Jun proto-oncogene, AP-1 transcription factor subunit)
- MED1 (mediator complex subunit 1)
- NR1H4 (nuclear receptor subfamily 1 group H member 4)
- SERPINE1 (serpin family E member 1)
- STAT2 (signal transducer and activator of transcription 2)
- TP53 (tumor protein p53)

Set: PMC10879484__F8
Therapeutics identified as strongly inhibited upstream regulators in Ingenuity Pathway Analysis (Pathway Figure Optical Character Recognition, )
Study: PMC10879484
Link: https://pfocr.wikipathways.org/figures/PMC10879484__F8.html
